Organism: Escherichia coli K-12 MG1655
Source: iModulonDB, dataset precise1k
Method: independent component analysis of an RNA expression compendium
Expression variance explained: 0.36%

Member genes:
- pspA (b1304): phage shock protein A [Transcription]
- pspB (b1305): phage shock protein B [Function unknown]
- pspC (b1306): phage shock protein C [Transcription]
- pspD (b1307): phage shock protein D [Function unknown]
- spy (b1743): ATP-independent periplasmic chaperone [Cell motility]
- pspG (b4050): phage shock protein G [Function unknown]

iModulon: Phage Shock iModulon
Regulator: RpoN and IHF and PspF
Function: Phage shock response; response to filamentous phage infection and/or extracytoplasmic shock
Category: Uncharacterized
Overlap with the known regulon: precision 83%, recall 83%
